GOBP_INTERLEUKIN_1_BETA_PRODUCTION
Mus musculus, MSigDB 2026.2.Mm, GO biological process

interleukin-1 beta production

Exact source: GO:0032611

Members (102):
Acp5, Ager, Aim2, Apoa1, App, Aqp4, Arg2, Arrb2, Camp, Casp1, Casp4, Casp8, Ccl19, Ccl3, Ccn1, Ccr5, Ccr7, Cd36, Chrna7, Clec7a, Cptp, Cx3cr1, Egr1, Elf4, Errfi1,
F2r, F2rl1, Ffar1, Ffar4, Foxp1, Fzd5, Gbp5, Gdnf, Ghrl, Ghsr, Git1, Gltpd2, Gsdma3, Gsdmd, Gstp1, Gstp2, Gstp3, Hk1, Hmgb1, Hspb1, Ifi207, Ifnar1, Ifng, Igf1, Il17a,
Il6, Inava, Isl1, Jak2, Lilra5, Lpl, Malt1, Mefv, Myd88, Naip5, Nek7, Nlrc3, Nlrc4, Nlrp1a, Nlrp1b, Nlrp3, Nlrp6, Nod1, Nod2, P2rx7, Panx1, Pml, Pycard, Rad21, Rela,
Ripk2, S1pr3, Serpinb1a, Serpinb1b, Serpinb1c, Serpinb3a, Serpinb3b, Serpinb3c, Serpinb3d, Siglech, Sirpa, Smad3, Spag11a, Sphk1, Stat3, Stmp1, Tlr2, Tlr4, Tlr6, Tlr8, Tnf, Tnfaip3, Trem2, Tyrobp, Usp50,
Wnt5a, Zc3h12a
